Organism: Sus scrofa
Source: Gene Ontology annotations
Aspect: molecular function
Evidence codes: IEA electronic annotation

Genes annotated directly (1):
- CDA (cytidine deaminase): enables, IEA

Further genes annotated to more specific terms (4):
OARD1 POLR1B POLR2B POLR3B

GO term: nucleoside binding
Binding to a nucleoside, a compound consisting of a purine or pyrimidine nitrogenous base linked either to ribose or deoxyribose.
Identifier: GO:0001882
Parent terms: is a carbohydrate derivative binding; is a heterocyclic compound binding
Child terms with annotated genes: purine nucleoside binding (1); ribonucleoside binding (3)
